Organism: Homo sapiens
Source: UniBind robust binding sites (part 7 of 8)
Method: ChIP-seq peaks with a well-placed motif match, within 1000 bases of a transcription start site; from most of the collection's experiments

Genes with a site, most supported first, continued:
ENSG00000247381, LINC00543, ENSG00000261485, FLT1, ENSG00000279393, RNU6-53P, KATNAL1, UBE2L5, AL353648.1, MEDAG, B3GLCT, ENSG00000237637, KL, CCDC169, CCDC169-SOHLH2, TRPC4, ENSG00000287477, PRDX3P3, FREM2, RN7SKP2, FOXO1, ENSG00000211491, ELF1, NAA16, OR7E36P,
ENSG00000288600, DGKH, ENSG00000229928, AL161714.1, ENOX1, AL162713.1, AL162713.2, CCDC122, LACC1, NUFIP1, GPALPP1, GTF2F2, KCTD4, SNORA31B, LRRC63, LINC00563, RUBCNL, LRCH1, AL359880.1, ITM2B, RCBTB2, LINC00462, CYSLTR2, PHF11, KPNA3,
AL136301.1, ENSG00000277752, RPL18P10, RPS4XP16, ATP5PBP1, TMEM272, ENSG00000285444, NEK5, LOC101929657, NEK3, THSD1, LINC00345, ENSG00000290855, HNRNPA1L2, MIR759, ENSG00000237092, TBC1D4, COMMD6, LMO7-AS1, ENSG00000178734, ENSG00000287018, RPL7P44, ENSG00000228002, AC001226.1, MYCBP2,
LOC127898562, SLAIN1, MIR3665, EDNRB, OBI1-AS1, AL136442.1, SLITRK1, HNRNPA1P29, ENSG00000223298, DZIP1, DNAJC3, DNAJC3-DT, MTND6P18, MTCYBP3, UGGT2, MBNL2, ENSG00000260992, GAPDHP22, UBAC2, UBAC2-AS1, GPR18, MIR623, AL137139.2, TMTC4, ENSG00000289594,
ENSG00000234445, FGF14, EFNB2, TNFSF13B, ENSG00000236053, IRS2, MIR8073, AL353704.1, TEX29, MCF2L, ENSG00000235280, ENSG00000289354, F10, F10-AS2, PROZ, PCID2, CUL4A, GRTP1, ENSG00000233613, SLC9D1, TFDP1, LINC00454, CDC16, CHAMP1, AL589743.4,
CCNB1IP1, RNA5SP382, RPS26P9, SLC39A2, AL161668.4, TMEM253, ENSG00000256350, TRAV9-2, TRAV40, TRAV41, TRDJ3, TRDV3, TRAJ59, TRAJ58, TRAJ60, TRAJ56, TRAJ54, TRAJ53, TRAJ55, TRAJ26, ENSG00000280129, RNU6-1138P, RNF212B, ENSG00000270433, CMTM5,
ZFHX2, CARMIL3, FITM1, RIPK3, STXBP6, AL110292.1, SCFD1, AL352984.1, NPAS3, AL161851.2, SPTSSA, EAPP, BAZ1A-AS1, RPL23AP70, RPL9P3, NFKBIA, RALGAPA1, AL121790.2, FOXA1, TTC6, LOC100422334, ENSG00000258591, ENSG00000258671, ENSG00000251363, ENSG00000258998,
FANCM, LRR1, ENSG00000258568, DNAAF2, KLHDC1, ENSG00000289531, RN7SKP193, VCPKMT, LOC124903423, ABHD12B, TRIM9, RNU6-301P, LOC102723604, ENSG00000258440, FERMT2, AL352979.4, LINC02331, GCH1, SOCS4, WDHD1, PELI2, AL138995.1, CCDC198, ARMH4, ENSG00000180189,
LINC00216, ENSG00000258650, GPR135, RTN1, GNRHR2P1, SIX4, PRKCH, ENSG00000259093, SGPP1, SYNE2, PPP1R36, ENSG00000288779, RAB15, MIR4706, LINC02324, AL355076.2, LINC02290, GPHN, ENSG00000258623, LOC107984709, SUSD6, SMOC1, COX16, ADAM20P1, TMEM183AP4,
PCNX1, AC004817.3, LOC124903342, ACOT1, ENSG00000258524, ENSG00000279026, MIR4505, ZNF410, ABCD4, MIR4709, ENSG00000258769, PGF, RN7SKP17, ENSG00000288762, ENSG00000243225, AC007686.4, ENSG00000258668, NRXN3, ENSG00000258915, ENSG00000258605, SEL1L, FLRT2-AS1, FLRT2, EML5, AL137230.1,
TDP1, KCNK13, NRDE2, LINC00642, DGLUCY, CCDC88C, ENSG00000278342, ENSG00000279286, RIN3, LINC02287, ITPK1, UBR7, GON7, PRIMA1, IFI27, PPP4R4, SERPINA10, SERPINA6, SERPINA1, SERPINA11, SERPINA12, SERPINA4, SERPINA5, AL049839.3, ENSG00000258805,
AL356017.1, CLMN, LINC02292, C14orf132, BDKRB1, AK7, RPL23AP10, PAPOLA, ENSG00000260806, LINC01550, CCDC85C, AL160313.1, CYP46A1, EML1, ENSG00000258982, SLC25A47, WARS1, WDR25, ENSG00000258620, AL132711.1, MIR654, MIR300, MIR376B, MIR376A1, ENSG00000259023,
MIR4309, LINC02323, RCOR1, AMN, CDC42BPB, ENSG00000289207, ENSG00000288610, AL049840.5, ZFYVE21, AL132712.1, BX927359.1, TMEM179, LINC02280, AL583722.2, AKT1, ENSG00000279140, CDCA4, PACS2, RPS20P33, CRIP1, ENSG00000257341, IGHV3-63, NIPA2, CYFIP1, AC126407.1,
SNRPN, ENSG00000214265, SNURF, MIR4715, LINC00929, GABRB3, AC090696.1, GOLGA8G, NSMCE3, LCIIAR, ENSG00000261628, MTMR10, OTUD7A, FMN1, ENSG00000259287, AVEN, NANOGP8, LINC01852, AC116158.2, RASGRP1, ENSG00000279409, ANKRD63, CCDC9B, DISP2, ENSG00000289148,
IVD, AC013356.3, CCDC32, RMDN3, RHOV, ENSG00000274798, DLL4, LOC105370791, MGA, LOC105370792, SNAP23, ENSG00000260282, CDAN1, TMEM62, EPB42, RNU1-119P, SLC12A1, MYEF2, CTXN2, DUT, DUT-AS1, AC022306.2, ATP8B4, SLC27A2, RN7SL494P,
ENSG00000244879, MIR7973-1, MIR7973-2, SCG3, ENSG00000231169, ENSG00000287500, LOC101928499, LOC107983981, ENSG00000280362, AC018926.1, CCPG1, PIERCE2, PRTG, AC025271.3, LIPC, AC018904.2, ENSG00000259353, ENSG00000259738, RPL21P14, RNF111, CCNB2, MYO1E, FAM81A, GCNT3, RORA,
AC009560.1, ENSG00000259481, VPS13C, ENSG00000259251, ENSG00000289547, MIR190A, RAB8B, MIR422A, ENSG00000239465, PDCD7, SNORA24B, IGDCC3, AC011939.2, ENSG00000261102, SMAD6, ENSG00000259347, SMAD3-AS1, AAGAB, IQCH, MAP2K5-DT, ANP32A, EWSAT1, RNU6-745P, AC009269.5, THSD4,
CT62, GRAMD2A, PARP6, LINC02259, NPTN, LOXL1-AS1, SEMA7A, ARID3B, NEIL1, ENSG00000275645, SNX33, ENSG00000260892, ENSG00000246877, UBE2Q2, FBXO22, NRG4, TMEM266, RCN2, AC090181.2, LINGO1-AS1, LINGO1-AS3, ENSG00000214646, TBC1D2B, SH2D7, IDH3A,
ENSG00000238166, RASGRF1-AS1, ANKRD34C, ANKRD34C-AS1, MIR549A, TLNRD1, ENSG00000277782, STARD5, LOC105370921, TMC3, MEX3B, ENSG00000260608, BTBD1, MIR4515, SH3GL3, UBE2Q2P7, AC136698.1, ENSG00000290688, UBE2Q2P12, LOC102724135, ENSG00000291028, ENSG00000254779, LOC105370947, AC115102.1, AC012291.2,
SLC28A1, ENSG00000259270, AKAP13, MIR7706, ENSG00000259569, AEN, MFGE8, RHCG, ENSG00000259677, ARPIN, ARPIN-AP3S2, ENSG00000280377, ZNF710, U7, ENSG00000225193, BLM, CRTC3-AS1, RN7SL363P, MAN2A2, PRC1-AS1, PRC1, ENSG00000258665, SLCO3A1, ENSG00000258527, ENSG00000289200,
ENSG00000288991, ENSG00000259275, LINC02251, LINC02351, IGF1R, ENSG00000261054, AC015660.2, RNU6-181P, AC019254.2, AC019254.1, SELENOS, SNRPA1, SNRPA1-DT, TM2D3, ENSG00000289028, TARS3, ENSG00000260803, Z69666.1, NPRL3, HBZ, NME4, RAB11FIP3, ENSG00000230428, CAPN15, ENSG00000277142,
MIR3176, ENSG00000261691, PIGQ, ENSG00000282907, WFIKKN1, METTL26, RHBDL1, STUB1, STUB1-DT, ENSG00000279441, JMJD8, METRN, HAGHL, CCDC78, MSLN, LMF1-AS1, ENSG00000259910, UBE2I-AS1, ENSG00000279930, ENSG00000280062, TMEM204, CRAMP1, JPT2, NME3, MRPS34,
EME2, IGFALS, MEIOB, MSRB1, GFER, SYNGR3, AC005606.2, PGP, MIR3677, ABCA3, ABCA17P, CCNF, AC106820.6, AC106820.4, TBC1D24, ATP6V0C, ENSG00000259784, ZG16B, PRSS30P, KREMEN2, PKMYT1, AC004233.1, AC004233.2, TNFRSF12A, CLDN6,
MMP25, IL32, ZSCAN10, ENSG00000228146, ZNF200, TIGD7, ZNF75A, ZNF174, ZSCAN32, ENSG00000263212, AC004494.1, DNASE1, TRAP1, CREBBP, TRIDDENT, NUDT16L1, UBN1, ALG1, NAGPA, C16orf89, CARHSP1, CARHSP1-DT, LITAFD, CIITA, DEXI,
AC007220.2, SOCS1, MIR548H2, RMI2, LOC105371083, ENSG00000260488, AC007601.2, ENSG00000262801, MIR193BHG, ABCC6P2, ENSG00000290943, KIAA2013P1, AC138932.5, ENSG00000259929, RNU6-1340P, AC099518.6, ENSG00000259925, CCP110, KNOP1, IQCK, ACSM5, ACSM2B, THUMPD1, ANKS4B, LOC105371123,
CRYM, SMG1P3, AC005632.6, OTOA, ENSG00000260395, USP31, CACNG3, SLC5A11, AQP8, NSMCE1, NSMCE1-DT, IL21R-AS1, XPO6, SBK1, AC138904.3, ENSG00000289754, ATP2A1, ATP2A1-AS1, AC009093.4, MIR3680-2, C16orf54, AC009133.3, PRRT2, ENSG00000280893, ASPHD1,
ENSG00000279789, ENSG00000280137, SEPTIN1, ENSG00000261332, ENSG00000260678, ENSG00000260113, AC135048.2, KAT8, AC135050.5, PRSS36, AC009088.2, COX6A2, AC026471.5, ARMC5, AC026471.1, ENSG00000280132, ENSG00000260472, AC074050.2, CLUHP3, LINC01566, ENSG00000290413, ENSG00000261725, RNA5SP424, PHKB, ITFG1,
LINC02192, AC026470.3, HEATR3, ENSG00000259843, MIR6771, ENSG00000260249, NOD2, LINC02128, SALL1, LOC105371256, ENSG00000261047, ENSG00000260057, LOC107984901, ENSG00000279344, ENSG00000288801, AC007496.1, AC018553.2, ENSG00000259725, IRX6, LOC105371279, ENSG00000228695, CES1P1, CES1, AMFR, BBS2,
MT1M, MT1B, MT1G, CETP, NLRC5, CPNE2, ENSG00000260148, CX3CL1, POLR2C, DOK4, ADGRG5, ADGRG3, DRC7, AC018552.2, LOC388282, USB1, GINS3, AC009118.2, SETD6, ENSG00000289004, AC012325.1, AC010542.4, DYNC1LI2, DYNC1LI2-DT, TERB1,
ENSG00000288854, CES3, HSF4, E2F4, ELMO3, RIPOR1, AC027682.4, CARMIL2, GFOD2, EDC4, ENSG00000289618, ESRP2, SMPD3, AC099521.3, ZFP90, LOC124903808, RNA5SP429, AC099314.1, TANGO6, RNU7-42P, UTP4, CHTF8, DERPC, SNTB2, ENSG00000260914,
VPS4A, TMED6, ENSG00000259900, TERF2, MIR1538, PDXDC2P, ENSG00000290709, PDPR, CLEC18C, ENSG00000247228, RNU6-23P, RPS27P26, LOC105371335, SNORA70D, AC009097.3, SNORD71, ENSG00000279592, AC009127.1, ENSG00000289937, AC004943.1, AC087565.2, AC009120.4, AC009053.2, PDPR2P, RNU6-237P,
AC099508.2, TMEM231, AC025287.2, GABARAPL2, CPHXL, AC079414.3, WWOX-AS1, LOC112268165, ENSG00000260213, PKD1L2, MIR4720, ENSG00000279021, MIR7854, HSD17B2, ENSG00000261410, MBTPS1, ENSG00000260018, MEAK7, COTL1, USP10, CRISPLD2, AC018695.9, AC018695.8, IRF8, LINC00917,
FOXF1, FENDRR, MTHFSD, FLJ30679, FOXC2, ENSG00000280419, FBXO31, AC105429.1, CA5A, ZC3H18, ENSG00000289151, RNF166, CDT1, ENSG00000205018, ENSG00000261226, AC135782.3, LINC00304, SLC22A31, ZNF778, ANKRD11-AS2, LOC128462377, AC092120.1, ENSG00000287351, ENSG00000197912, ZNF276,
TCF25, TLCD3A, GLOD4, MRM3, NXN, PITPNA, SERPINF2, RPA1, SMYD4, ENSG00000262445, ENSG00000278941, PAFAH1B1, SAMD11P1, ENSG00000272911, CCDC92B, RAP1GAP2, TRPV3, EMC6, CAMKK1, AC087292.1, AC118754.2, PELP1, RPS12P29, PELP1-DT, AC091153.4,
TM4SF5, PLD2, RN7SL784P, USP6, ZNF594, ZNF594-DT, RABEP1, WSCD1, PIMREG, TXNDC17, KIAA0753, LOC122526780, SLC13A5, TEKT1, MIR497, MIR195, CLEC10A, ASGR2, RPL7AP64, ENSG00000279812, KCTD11, TNK1, FGF11, ENSG00000272884, SOX15,
ENSG00000214999, PFAS, ARHGEF15, USP43, AC118755.2, AC015908.3, DNAH9, ARHGAP44, ARHGAP44-AS1, LINC02093, MGC12916, LOC124903931, ENSG00000279660, ENSG00000279567, TVP23C, TVP23C-CDRT4, ENSG00000227018, ENSG00000179277, ADORA2B, AC002553.1, AC093484.2, ENSG00000239203, RNASEH1P2, MPRIP, AC104024.4,
ENSG00000225442, RN7SL775P, AC055811.1, PLD6, AC127537.1, AC007952.4, SNORD3D, LOC105371574, ALDH3A1, ULK2, SPECC1, SPECC1-DT, CCDC144CP, OLA1P2, SPECC1P2, ENSG00000266009, ENSG00000289453, NOS2, NLK, PYY2, ENSG00000273171, AC002094.4, ENSG00000279532, AC015917.2, UNC119,
PIGS, ALDOC, BLTP2, PROCA1, AC024267.3, SEZ6, PIPOX, ENSG00000263709, TP53I13, AC104564.3, ENSG00000290082, AC104564.4, CORO6, AC104564.2, AC104564.5, EFCAB5, TBC1D29P, AC127024.2, AC127024.3, RN7SL138P, RAB11FIP4, ENSG00000278977, MIR193A, AC003101.2, MIR365BHG,
AC007923.4, SUZ12, ENSG00000265574, ENSG00000277511, RHBDL3, C17orf75, AC005899.8, MYO1D, TMEM98, AC005549.1, CCL13, ENSG00000243423, SLFN13, PEX12, 7SK, RDM1, CCL16, CCL14, ENSG00000275688, CCL15, ZNHIT3, MRM1, ENSG00000275029, DUSP14, SYNRG,
AC243585.2, AC243571.2, DDX52, ARHGAP23, SRCIN1, PCGF2, LASP1, RDM1P5, ENSG00000266101, PPP1R1B, STARD3, PNMT, MIEN1, IKZF3, GSDMB, THRA, KRT10-AS1, KRT12, ENSG00000234477, KRTAP3-1, KRT35, KRT36, ENSG00000278954, RNA5SP442, JUP,
CNP, RAB5C, ENSG00000267261, ENSG00000267658, ENSG00000289579, ATP6V0A1, MIR5010, HSD17B1, PLEKHH3, CNTD1, COA3, LINC00671, G6PC1, TMEM106A, ENSG00000237888, CFAP97D1, MPP3, MPP2, LOC105371789, HDAC5, AC003102.1, FAM171A2, AC015936.2, MIR6784, PLCD3,
ENSG00000264070, ENSG00000280022, MAPT, ENSG00000264589, MAPT-IT1, KANSL1, ENSG00000289729, WNT3, ITGB3, ENSG00000259753, LRRC46, MRPL10, SP6, AC018521.3, AC018521.7, PRR15L, ENSG00000289599, CBX1, SKAP1-AS2, AC103702.1, HOXB-AS3, HOXB6, HOXB7, HOXB9, PRAC2,
MIR3185, ENSG00000273750, ENSG00000277542, AC091179.1, CALCOCO2, ENSG00000251461, B4GALNT2, FLJ40194, ZNF652, ZNF652-AS1, AC091180.3, AC027801.1, ENSG00000249176, DLX4, AC009720.1, XYLT2, LRRC59, ACSF2, AC021491.4, MYCBPAP, AC021491.1, EPN3, SPATA20, AC021491.3, ANKRD40,
ANKRD40CL, AC005920.4, AC005920.1, AC005920.3, AC005920.2, NME2, AC007638.1, MMD, PCTP, AC004584.1, ENSG00000286732, ENSG00000280028, AC015813.4, VEZF1, DYNLL2, DYNLL2-DT, TSPOAP1, MIR4736, SEPTIN4, RNVU1-34, RAD51C, TEX14, IGBP1C, PPM1E, MIR454,
GDPD1, ENSG00000278863, ENSG00000265313, TUBD1, RPS6KB1, USP32, TBX2, AC005746.2, ENSG00000267280, RNU6-446P, TANC2, AC005828.4, LIMD2, GH2, CD79B, MILR1, ENSG00000256826, ARHGAP27P1-BPTFP1-KPNA2P3, MIR6080, LRRC37A3, ENSG00000232457, AXIN2, APOH, PRKCA, LOC124900398,
ENSG00000279880, AC005332.3, ABCA5, LINC01497, ENSG00000267170, AC011990.1, LINC02003, AC097641.2, CPSF4L, GPRC5C, CD300A, AC064805.1, HID1-AS1, AC087749.2, FOXJ1, SPHK1, AANAT, UBE2O, ST6GALNAC2, LOC112268198, AC111170.1, TNRC6C, SYNGR2, ENSG00000279886, ENSG00000267432,
CANT1, C1QTNF1, ENGASE, AC100791.1, LINC01979, AC116025.2, LOC124904072, ENSG00000289689, GAA, RNF213, ENDOV, RNF213-AS1, AC127496.5, AC127496.2, BAIAP2, BAIAP2-DT, MIR1250, AC115099.1, LMTK1, PVALEF, CEP131, ENSG00000279187, AC110285.5, BAHCC1, TSPAN10,
HGS, ARL16, SLC25A10, ENSG00000278876, ANAPC11, ALYREF, NPB, SLC16A3, MIR6787, CSNK1D, ENSG00000287737, CD7, UTS2R, AC132938.2, HEXD, OGFOD3, ENSG00000279744, FOXK2, FN3K, ENSG00000262352, AP001178.1, ENOSF1, ENSG00000266575, SMCHD1, CBX3P2,
MYOM1, ENSG00000262001, DLGAP1-AS5, LINC00667, ENSG00000264575, AP001496.2, MIR3976HG, MIR4317, RAB12, GACAT2, NDUFV2, ENSG00000265257, ENSG00000288939, AP005432.2, PPP4R1, ENSG00000263627, ENSG00000212572, ENSG00000266891, AP005271.1, AP005120.1, AP005264.1, RNU6-170P, PRELID3A, SPIRE1, AP005482.2,
ENSG00000267656, AP005131.4, RN7SL362P, MC5R, RNU6-316P, ENSG00000283294, ENSG00000263748, SNRPD1, MIB1, MIR133A1HG, AC103987.2, ENSG00000265758, ENSG00000289624, UBE2CP2, RMC1, AC090772.1, CABYR, AC007922.1, AC018697.1, ENSG00000264345, ZNF521, TAF4B, AC007996.1, KCTD1, CDH2,
ENSG00000271238, DSC2, DSG2, AC021549.1, TTR, DSG2-AS1, AC017100.1, RNF138, ENSG00000265008, ENSG00000228835, RPS27P28, ENSG00000289867, MIR3975, AC090229.1, COSMOC, MIR924, MIR5583-1, MIR5583-2, PIK3C3, AC087683.2, SETBP1, SETBP1-DT, ENSG00000279319, LOXHD1, ENSG00000279354,
HDHD2, MIR4527HG, ENSG00000279366, ENSG00000286583, ZBTB7C, ENSG00000277907, ENSG00000278983, ENSG00000267764, SMUG1P1, ENSG00000266997, MYO5B, ME2, ELAC1, ENSG00000267699, AC016383.2, LINC01919, ENSG00000264564, CCDC68, TCF4-AS1, LINC02565, AC027097.2, MALT1, MALT1-AS1, RPLP0P12, BCL2,
LINC01924, TMX3, AC022035.1, AC090337.2, ENSG00000279221, SOCS6, LINC01909, ENSG00000288828, AC023301.1, TIMM21, FBXO15, CNDP2, TSHZ1, AC027575.2, ZNF236-DT, MBP, AC123786.3, ATP9B, SLC66A2, PARD6G-AS1, SPMAP2, SHC2, ENSG00000267530, LOC101928450, KISS1R,
AC004528.1, ENSG00000279753, ARHGAP45, ENSG00000279488, DAZAP1, PCSK4, PLK5, AC027307.1, MEX3D, AC012615.1, ABHD17A, IZUMO4, MOB3A, AP3D1, DOT1L, LINGO3, SPPL2B, LSM7, LINC01775, AC092068.3, ZNF57, ZNF77, TLE6, GNA15-DT, ENSG00000280103,
SMIM24, FZR1, TEKTIP1, GIPC3, PIP5K1C, EEF2, PIAS4, AC016586.1, ZBTB7A, SIRT6, ANKRD24, EBI3, SHD, STAP2, AC011498.2, LRG1, ENSG00000267385, ENSG00000290068, TICAM1, PTPRS, NRTN, ENSG00000289543, FUT6, LOC101928844, FUT3,
RANBP3, RANBP3-DT, ENSG00000267299, MLLT1, CLPP, AC011491.3, SLC25A23, DENND1C, MIR6791, ZNF358, CAMSAP3, LRRC8E, ENSG00000289255, FBN3, CERS4, ADAMTS10, ZNF558, MBD3L1, AC008734.2, OR7D2, RPL10P15, PIN1, PIN1-DT, COL5A3, C3P1,
DNMT1, MRPL4, ICAM5, ICAM4-AS1, CDC37, MIR1181, PDE4A, S1PR5, ATG4D, CDKN2D, SLC44A2, AC011442.1, MIR6886, SPC24, ANGPTL8, ELOF1, ACP5, ZNF627, ENSG00000257355, ZNF878, ENSG00000213297, ZNF625, LOC100289333, ZNF709, ENSG00000269755,
ENSG00000269693, TRIR, HOOK2, AC018761.3, RTBDN-AS1, MAST1, CALR, GADD45GIP1, ENSG00000279044, LYL1, NACC1, MRI1, ENSG00000267582, MIR181D, MIR181C, PALM3, MISP3, C19orf67, ENSG00000141858, GIPC1, ADGRE2, SYDE1, EPHX3, BRD4, LOC124904643,
PGLYRP2, CYP4F3, ENSG00000267517, HSH2D, CHERP, AC008764.6, TMEM38A, NWD1, AC020908.1, ENSG00000269095, USHBP1, ABHD8, DDA1, ANO8, BST2, BISPR, TMEM221, NIBAN3, MAP1S, ENSG00000279172, ENSG00000273654, MAST3, JUND, MIR3188, ENSG00000241464,
RN7SL513P, MIR3189, SSBP4, ISYNA1, CRLF1, TMEM59L, SUGP2, ARMC6, ENSG00000288837, GATAD2A, AC092067.1, ZNF101, ZNF93, ZNF90, ZNF66, ZNF85, AC123912.1, LOC124904682, UQCRFS1, UQCRFS1-DT, PLEKHF1, CCNE1, URI1, AC011507.1, ZNF507,
SLC7A9, ENSG00000267611, GPATCH1, WDR88, ENSG00000267714, CEBPA, CEBPA-DT, CEBPG, PEPD, KCTD15, UBA2, LOC124904695, ENSG00000271049, ZNF30, ENSG00000270876, SCN1B, FAM187B, LSR, AC002128.2, USF2, ENSG00000289845, CD22, FFAR3, LINC01531, FFAR2,
ENSG00000291292, ENSG00000226510, U2AF1L4, ENSG00000188223, PSENEN, ENSG00000267120, PRODH2, RN7SL402P, SYNE4, ZFP14, ZNF829, ZNF568, ZNF793, ZNF793-AS1, ZNF540, ZNF571, ENSG00000291089, SIPA1L3, WDR87, AC011465.1, DPF1, C19orf33, GGN, SPRED3, AC022144.1,
AC011455.6, PAF1, MED29, MIR4530, ENSG00000187534, MAP3K10, PRX, SHKBP1, CYP2T1P, CYP2B6, AC011462.2, B3GNT8, ENSG00000288671, PAFAH1B3, PRR19, RNU4-60P, CEACAM1, PSG3, PSG2, LYPD3, PHLDB3, ZNF428, SMG9, LYPD5, IGSF23,
MIR4531, ENSG00000252200, MIR8085, ENSG00000236807, LOC124900431, BCAM, APOC1, APOC2, ERCC2, PPM1N, DMWD, PNMA8C, PTGIR, TMEM160, SELENOW, SULT2A1, AC011466.1, ZNF114, ENSG00000268186, LMTK3, CA11, RNU6-317P, LOC105372432, BCAT2, SNRNP70,
LIN7B, TRPM4, ENSG00000269009, FLT3LG, ENSG00000273189, RCN3, PTOV1, PTOV1-AS1, ZNF473CR, ZNF473-AS1, GARIN5A, EMC10, ASPDH, ACP4, AC011473.3, ENSG00000267905, AC008750.5, ENSG00000269403, SIGLEC12, ENSG00000267827, ZNF600, ZNF888, ENSG00000269646, ZNF347, ZNF525,
ZNF765, ENSG00000274892, ENSG00000270347, SEPTIN7P8, ENSG00000238150, PRKCG, ENSG00000276206, LILRB3, LILRB2, TTYH1, AC245884.8, RDH13, DNAAF3, LOC124904795, TMEM86B, HSPBP1, AC020922.3, NAT14, SBK2, SBK3, ZNF580, LINC01864, AC006116.9, ZNF542P, ZNF583,
ZNF835, MIMT1, ZIM2, ZNF304, AC005261.2, ZNF419, ENSG00000268107, ZNF773, ZIK1, TPRG1LP1, ZNF154, ZNF586, ENSG00000268750, ZSCAN18, LOC124904784, ZNF544, ENSG00000283515, A1BG, ZNF497, ENSG00000252211, ENSG00000268230, ENSG00000269054, RNF225, AC079779.1, COLEC11,
RSAD2, CMPK2, ENSG00000223884, ENSG00000243491, LOC105373422, LINC01954, ENSG00000230952, NTSR2, MIR3681HG, AC009486.2, ENSG00000279663, LINC01376, MIR4757, OSR1, SDC1, SLC7A15P, AC012065.1, AC012065.3, HS1BP3, AC012506.2, ENSG00000235497, ENSG00000224361, WDCP, ENSG00000276087, ENSG00000286829,
RNU6-936P, ENSG00000224220, ENSG00000217718, TMEM214, AC013403.2, EMILIN1, SLC5A6, ATRAID, SLC30A3, GCKR, LINC01460, LOC105374378, LCLAT1, EHD3, XDH, NLRC4, LINC00486, LTBP1, RACK1P2, STRN, QPCT, ENSG00000285925, CDC42EP3, ENSG00000235848, CYP1B1,
HNRNPLL, SOS1, SLC8A1, LINC02898, AC013480.1, PKDCC, EML4, EML4-AS1, RPS13P3, ENSG00000215263, HAAO, ENSG00000288886, ENSG00000232202, LOC107985876, PLEKHH2, ABCG5, ABCG8, ENSG00000226972, AC017006.1, RHOQ, RHOQ-AS1, AC016722.1, AC139712.3, SPTBN1, RNU6-221P,
CFAP36, ENSG00000229805, ENSG00000233723, AC010733.2, RNA5SP95, USP34, USP34-DT, CCT4, TMEM17, OTX1, PELI1, LINC02579, CEP68, AC012370.1, VTRNA2-2P, LINC03050, MEIS1-AS2, ETAA1, GFPT1, ENSG00000289250, LINC01816, TGFA, FIGLA, ATP6V1B1-AS1, TEX261,
LOC105374796, ENSG00000258881, ENSG00000234896, ENSG00000289327, CYP26B1, ENSG00000289615, EMX1, NAT8, AC005041.4, RTKN, TLX2, DQX1, LOXL3, DOK1, M1AP, SEMA4F, HK2, HK2-DT, LINC01291, LINC01293, POLE4, TACR1-AS1, GCFC2, AC005034.6, CTNNA2,
DNAH6, TMSB10, KCMF1, ENSG00000290085, TCF7L1, RN7SL113P, RNF181, ENSG00000288858, C2orf68, ATOH8, ENSG00000287628, POLR1A, PTCD3, CHMP3, ENSG00000233673, LOC100419917, FABP1, ENSG00000288734, THNSL2, IGKV1D-8, ENSG00000291142, ENSG00000261522, KCNIP3, ENSG00000233037, DUSP2,
STARD7, ENSG00000204685, SNRNP200, ITPRIPL1, NCAPH, FAM178B, ZAP70, VWA3B, LINC02611, ENSG00000231822, ENSG00000204637, LINC01849, ENSG00000289077, NPAS2, AC092168.2, LINC01870, IL1R1-AS1, IL18RAP, LINC01159, MRPS9, MRPS9-AS2, AC108058.1, UXS1, RPL27AP4, AC108868.1,
SULT1C2, LIMS1-AS1, AC068491.3, MIR4435-2, ENSG00000240350, AC017002.6, ANAPC1, ENSG00000236307, MERTK, FBLN7, ENSG00000236555, TTL, SLC20A1, CKAP2L, PAX8-AS1, LINC01191, LOC124906194, ENSG00000226856, STEAP3-AS1, MTATP6P26, LINC01101, AC073257.1, NIFK, AC010976.1, RNU4-48P,
SFT2D3, SAP130, PTPN18, FAM168B, ENSG00000230450, MED15P3, AC073869.3, CDRT15P3, AC093787.2, ENSG00000290902, ENSG00000224231, KYNU, ZEB2, ENSG00000273537, AC023128.1, ENSG00000229143, ENSG00000281772, EPC2, LINC01920, TNFAIP6, RIF1, AC012066.2, GALNT13, LOC107985953, LINC01876,
NR4A2, GPD2, ERMN, UPP2, TANC1, BAZ2B, PSMD14, PSMD14-DT, DPP4, ENSG00000230918, AC008063.2, FAP, RNA5SP111, CSRNP3, XIRP2, SPC25, ABCB11, LRP2, BBS5, ENSG00000251569, KLHL41, ENSG00000214369, SSB, UBR3, TLK1,
CYBRD1, ENSG00000233934, METAP1D, DLX1, ITGA6, AC078883.2, ENSG00000232788, PDK1, RAPGEF4, MAP3K20, MAP3K20-AS1, LOC100289479, ENSG00000213148, GPR155, ENSG00000226853, CHN1, RNU6-763P, ENSG00000226363, ENSG00000237655, PDE11A, ENSG00000229744, OSBPL6, FKBP7, TTN, ENSG00000270289,
UBE2E3, ENSG00000236153, MIR4437, ENSG00000289389, ENSG00000260742, FRZB, FAM171B, ENSG00000227227, TFPI, ENSG00000289205, COL3A1, AC133106.1, PMS1, ORMDL1, MFSD6, MYO1B, MYO1B-AS1, ENSG00000213946, ENSG00000226242, GTF3C3, RFTN2, MARS2, AC020719.1, LINC01923, SEPHS1P6,
FTCDNL1, KCTD18, ENSG00000237166, AOX2P, CASP10, TMEM237, AC007279.2, ICA1L, CTLA4, PARD3B, SNORD51, ENSG00000277502, snoZ196, FAM237A, AC007879.2, AC083900.1, PLEKHM3, RNA5SP116, CRYGC, ARPC1BP1, H3P9, UNC80, ENSG00000288732, ERBB4, BARD1,
SNHG31, ATIC, AC092844.1, LINC00607, IGFBP2, IGFBP5, RPL31P14, TNP1, CXCR1, AAMP, VIL1, MIR375, CFAP65-AS1, MIR3131, PTPRN, OBSL1, INHA, AC011233.2, PAX3, FAM124B, AC073052.2, MFF, MFF-DT, ENSG00000203387, RPL17P14,
SP140L, ENSG00000183022, AC017104.1, B3GNT7, NMUR1, ENSG00000237126, NGEF, LOC101928881, AC013726.1, UGT1A12P, UGT1A7, AC097713.3, ACKR3, LOC93463, RAB17, RAB17-DT, ILKAP, HES6, AC012485.2, TWIST2, MIR4440, OR9S24P, COPS9, OTOS, AC124861.1,
MIR149, GPC1-AS1, GPR35, AGXT, MAB21L4, SNED1, MTERF4, ENSG00000289253, D2HGDH, AC114730.1, LOC124905349, ENSG00000233806, LINC03100, ENSG00000291147, SOX12, TRIB3, RBCK1, SRXN1, FKBP1A, ENSG00000274322, MIR6869, NSFL1C, CKAP2LP1, AL117335.1, ENSG00000226644,
ENSG00000286022, AL121899.4, NOP56, MIR1292, MRPS26, UBOX5-AS1, LZTS3, ENSG00000289183, ITPA, ENSG00000289494, PRNP, LINC00654, GPCPD1, CHGB, LRRN4, HSPBAP1P1, ANKEF1, SNAP25, SNAP25-AS1, AL161938.1, BTBD3, ESF1, NDUFAF5, RPS3P1, FLRT3,
AL049794.2, SNRPB2, AL034428.1, DSTN, AL035045.1, KAT14, DTD1, LINC00652, LCDR, AL121761.1, RPL12P12, ENSG00000243810, RALGAPA2, RNA5SP477, LINC01726, LOC284788, LINC00261, FOXA2, CST3, CST5, AL157413.1, ACSS1, ENTPD6, ENSG00000279322, ABHD12,
ZNF337, ENSG00000226465, ENSG00000283005, FRG1BP, HM13-IT1, MIR3193, TTLL9, XKR7, CCM2L, RNA5SP482, LOC101929698, C20orf203, BPIFB2, RPL12P3, E2F1, AL031668.2, XPOTP1, ITCH, ENSG00000289720, CDC42P1, PIGU, TP53INP2, GGT7, AL356652.1, MMP24,
ENSG00000204183, PHF20, ENSG00000234274, EPB41L1, AAR2, SAMHD1, AL034422.1, AL031651.1, TGM2, AL359555.2, ADIG, ENSG00000289012, PPP1R16B, L3MBTL1, ENSG00000215467, TOX2, HNF4A, ENSG00000226243, KCNK15, ENSG00000283142, LOC101929863, LOC107987282, SLC35H1, LOC124904917, MKRN7P,
AL133520.1, TP53RK, ENSG00000271784, GAPDHP54, LOC101927377, ENSG00000289329, NCOA3, ENSG00000287335, LINC00494, RNU6-919P, SNAI1, PEDS1-UBE2V1, LINC01273, CEBPB-AS1, PTPN1, RIPOR3, PARD6B, SALL4, AL109610.1, ENSG00000197670, ENSG00000287886, BCAS1, CYP24A1, MC3R, TFAP2C,
AL133232.1, ENSG00000215440, ENSG00000237121, AL035250.1, AL389889.1, MIR3195, SS18L1, LAMA5, ENSG00000275437, SLCO4A1-AS1, COL9A3, DIDO1, GID8, AL096828.6, BIRC7, GMEB2, MHENCR, RTEL1-TNFRSF6B, TNFRSF6B, SLC2A4RG, DNAJC5, UCKL1, MIR6813, MYT1, ENSG00000286155,
ENSG00000286054, GAPDHP16, NRIP1, AF212831.1, LINC01549, ENSG00000226580, BTG3-AS1, BTG3, AP000855.1, LINC00158, MIR155HG, APP, APP-DT, CYYR1-AS1, RPL10P1, SCAF4, MIS18A, SYNJ1, PAXBP1-AS1, LINC00945, DONSON, ENSG00000249209, MIR802, RNU6-992P, CBR3,
DOP1B, CLDN14, DSCR9, ENSG00000289404, LINC00114, ENSG00000205622, GET1-SH3BGR, FAM3B, MX1, LINC00112, LINC00479, PRDM15, ENSG00000289322, ABCG1, RNA5SP492, PKNOX1, AP001046.1, LINC01679, HSF2BP, RRP1B, ENSG00000289546, ENSG00000289857, TSPEAR-AS1, KRTAP10-12, SUMO3,
SLX9, LINC01547, ADARB1, BX322557.1, LINC00316, COL18A1-AS2, MIR6815, MCM3AP-AS1, LOC128092249, DIP2A, ENSG00000289421, DIP2A-IT1, CU104787.1, ENSG00000253481, GAB4, ENSG00000290931, HDHD5, HDHD5-AS1, CECR2, LINC00528, PEX26, AC016027.1, ENSG00000288683, TUBA8, ENSG00000283366,
HIRA, GP1BB, MIR4761, MIR185, SERPIND1, CRKL, AIFM3, ENSG00000285314, LZTR1, AC002470.1, ENSG00000206145, ENSG00000290799, TUBA3GP, HIC2, YDJC, ENSG00000284630, YPEL1, ENSG00000289564, ENSG00000275361, ENSG00000286129, IGLV9-49, ZNF280A, ENSG00000275772, LOC124905170, ENSG00000224277,
MMP11, DERL3, CABIN1, SUSD2, ENSG00000215464, SPECC1L, SPECC1L-ADORA2A, BCRP3, ENSG00000284233, ENSG00000237601, SGSM1, CRYBB2P1, ASPHD2, TFIP11, TFIP11-DT, ENSG00000274342, ZNRF3-AS1, NIPSNAP1, MTMR3, CASTOR1, RNU6-564P, AC004832.5, MTFP1, SEC14L3, SEC14L6,
ENSG00000225774, MORC2, TUG1, INPP5J, ENSG00000214125, RNU6-1128P, LIMK2, PIK3IP1, ENSG00000228839, DEPDC5, TIMP3, SYN3, Z82198.1, HMGXB4, Z82217.1, ENSG00000288778, MYH9-DT, IFT27, ENSG00000287236, KCTD17, TMPRSS6, MFNG, CARD10, ENSG00000100101, NOL12

Transcription factor: PPARG (peroxisome proliferator activated receptor gamma)
